chemosensory response variant
Caenorhabditis elegans, WormBase phenotype annotations

Variations in the state or activity of an organism (in terms of movement, secretion, enzyme production, gene expression, etc.) as a result of a chemical stimulus, compared to control.

Identifier: WBPhenotype:0001040
Parent terms: is a chemical response variant; is a chemosensory behavior variant
Child terms with annotated genes: odorant chemosensory response variant (116); chemotaxis variant (208); aqueous chemosensory response variant (137)

Genes whose perturbation gives this phenotype (5):
- che-3 (Cytoplasmic dynein 2 heavy chain 1): (allele) WBPaper00000316
- daf-10 (Intraflagellar transport protein 122 homolog): (allele) WBPaper00000316
- hlh-28 (BHLH domain-containing protein): (RNAi) WBPaper00029063
- hlh-29 (BHLH domain-containing protein): (RNAi) WBPaper00029063
- osm-11 (Notch ligand osm-11): (allele) WBPaper00032102

Further genes annotated to more specific terms (246):
21ur-5298, aaim-1, adp-1, age-1, akt-1, apl-1, arr-1, atp-3, avr-14, avr-15, bas-1, basl-1, C32C4.16, C42D8.13, casy-1, cat-1, cat-2, cat-4, cbp-1, cdkr-3, ceh-36, ceh-48, che-1, che-10, che-11,
che-12, che-13, che-14, che-15, che-16, che-2, che-6, che-7, cln-3.2, cmd-1, cng-1, cng-3, ctbp-1, daf-11, daf-12, daf-16, daf-18, daf-19, daf-2, daf-25, daf-41, daf-6, daf-7, dat-1, dgk-1,
dhs-1, DL2.1, DL2.2, dnj-14, dop-1, dop-2, dop-3, dos-1, dos-2, dyf-1, dyf-11, dyf-13, dyf-17, dyf-18, dyf-2, dyf-3, dyf-4, dyf-5, dyf-6, dyf-7, dyf-9, eat-3, eat-4, egl-10, egl-19,
egl-30, egl-32, egl-4, egl-9, egli-1, eos-1, eos-2, exp-1, F10C2.10, F10C2.3, F26D11.17, fipp-1, flp-20, frh-1, fzo-1, gcy-1, gcy-14, gcy-22, gcy-27, gcy-28, gcy-33, gcy-34, gcy-4, gcy-6, glit-1,
glp-1, glr-1, glr-2, glr-7, glt-7, goa-1, gpa-3, gpb-1, gpc-1, gpc-2, grk-1, grk-2, H01G02.4, heri-1, hif-1, hlh-15, hlh-17, hpo-8, hsd-2, hsp-90, hyls-1, ins-1, inx-19, itr-1, K01A2.12,
kap-1, kars-1, kvs-1, lag-2, let-60, lgc-54, lim-4, lin-12, lin-45, lst-1, lsy-6, mdss-1, mec-1, mec-2, mec-4, mec-8, mek-2, mihp-1, mksr-2, mod-1, mod-5, mor-1, mor-2, mpk-1, mps-1,
mps-2, mps-3, myrf-1, ncs-1, neg-1, nhr-27, nhx-5, nhx-8, nlg-1, nmgp-1, nmr-1, npr-19, nrf-5, nsy-1, ntc-1, ntr-1, ocr-2, odr-1, odr-10, odr-2, odr-3, odr-4, odr-5, odr-6, odr-7,
odr-8, olrn-1, osm-1, osm-10, osm-12, osm-3, osm-5, osm-6, osm-7, osm-8, osm-9, osr-1, oxi-1, pbo-4, pde-1, pde-2, pde-3, pde-5, pdk-1, pkc-1, plc-1, pmp-4, ptc-1, ptl-1, qua-1,
R13H8.3, R13H8.4, R13H8.5, R13H8.6, rab-3, rgs-2, rgs-3, rict-1, rpi-2, sax-3, scc-2, selt-1.1, ser-1, ser-5, ser-7, sgo-1, sinh-1, skn-1, slo-1, sls-2.5, snx-3, sprr-2, str-2, tax-2, tax-4,
tax-6, tba-5, tbb-4, tph-1, ttx-7, uba-5, unc-44, unc-7, unc-79, unc-80, unc-86, vab-3, vha-6, vps-54, W02B3.8, wdr-60, Y18D10A.28, Y48G1A.8, ZK1290.18, ZK507.7, ZK507.t1
